Organism: Homo sapiens
Source: Human Phenotype Ontology gene annotations

Genes with this phenotype in their diseases (64):
- KIF5A (kinesin family member 5A): Autosomal dominant spastic paraplegia type 10 (ORPHA:100991, very rare); hereditary spastic paraplegia 10 (OMIM:604187)
- ERLIN2 (ER lipid raft associated 2): Recessive intellectual disability-motor dysfunction-multiple joint contractures syndrome (ORPHA:280384, occasional); Autosomal spastic paraplegia type 18 (ORPHA:209951, occasional); spastic paraplegia 18a, autosomal dominant (OMIM:620512, 4/5); 1 more
- GFM2 (GTP dependent ribosome recycling factor mitochondrial GFM2): combined oxidative phosphorylation deficiency 39 (OMIM:618397, 1/2); Combined oxidative phosphorylation defect type 39 (ORPHA:565624, occasional)
- SOD1 (superoxide dismutase 1): spastic tetraplegia and axial hypotonia, progressive (OMIM:618598, 1/1)
- MARS1 (methionyl-tRNA synthetase 1): spastic paraplegia 70, autosomal recessive (OMIM:620323, 2/2)
- HTT (huntingtin): Lopes-Maciel-Rodan syndrome (OMIM:617435)
- ERLIN1 (ER lipid raft associated 1): hereditary spastic paraplegia 62 (OMIM:615681, 2/7)
- SPART (spartin): Troyer syndrome (OMIM:275900); Autosomal recessive spastic paraplegia type 20 (ORPHA:101000, occasional)
- PLA2G6 (phospholipase A2 group VI): autosomal recessive Parkinson disease 14 (OMIM:612953, 2/3)
- CARS1 (cysteinyl-tRNA synthetase 1): microcephaly, developmental delay, and brittle hair syndrome (OMIM:618891, 1/4)
- GALC (galactosylceramidase): Infantile Krabbe disease (ORPHA:206436, occasional)
- ADGRG1 (adhesion G protein-coupled receptor G1): bilateral frontoparietal polymicrogyria (OMIM:606854, 1/5)
- REEP1 (receptor accessory protein 1): hereditary spastic paraplegia 31 (OMIM:610250, 3/6)
- SPG11 (SPG11 vesicle trafficking associated, spatacsin): hereditary spastic paraplegia 11 (OMIM:604360)
- KPNA3 (karyopherin subunit alpha 3): spastic paraplegia 88, autosomal dominant (OMIM:620106, 1/2)
- TIMM8A (translocase of inner mitochondrial membrane 8A): Mohr-Tranebjaerg syndrome (ORPHA:52368, frequent)
- ALDH3A2 (aldehyde dehydrogenase 3 family member A2): Sjögren-Larsson syndrome (ORPHA:816, very rare)
- CAPN1 (calpain 1): autosomal recessive spastic paraplegia type 76 (OMIM:616907, 4/10); Autosomal recessive spastic paraplegia type 76 (ORPHA:488594, occasional)
- POU3F4 (POU class 3 homeobox 4): Xq21 microdeletion syndrome (ORPHA:1435, frequent)
- NDUFS8 (NADH:ubiquinone oxidoreductase core subunit S8): mitochondrial complex I deficiency, nuclear type 2 (OMIM:618222, 1/1)
- GBA2 (glucosylceramidase beta 2): hereditary spastic paraplegia 46 (OMIM:614409)
- KIF1A (kinesin family member 1A): spastic paraplegia 30A, autosomal dominant (OMIM:610357); hereditary spastic paraplegia 30B (OMIM:620607, 2/3)
- VAC14 (VAC14 component of PIKFYVE complex): striatonigral degeneration, childhood-onset (OMIM:617054, 1/2)
- AARS1 (alanyl-tRNA synthetase 1): trichothiodystrophy 8, nonphotosensitive (OMIM:619691, 1/2)
- PEX16 (peroxisomal biogenesis factor 16): peroxisome biogenesis disorder 8B (OMIM:614877, 1/4)
- PIGT (phosphatidylinositol glycan anchor biosynthesis class T): multiple congenital anomalies-hypotonia-seizures syndrome 3 (OMIM:615398)
- CYP27A1 (cytochrome P450 family 27 subfamily A member 1): cerebrotendinous xanthomatosis (OMIM:213700, 1/1)
- TCEAL1 (transcription elongation factor A like 1): neurodevelopmental disorder with gait disturbance, dysmorphic facies, and behavioral abnormalities, X-linked (OMIM:301094, 1/7)
- FA2H (fatty acid 2-hydroxylase): Autosomal recessive spastic paraplegia type 35 (ORPHA:171629, frequent); hereditary spastic paraplegia 35 (OMIM:612319, occasional)
- SPTBN2 (spectrin beta, non-erythrocytic 2): spinocerebellar ataxia type 5 (OMIM:600224, 1/1)
- ANO10 (anoctamin 10): Adult-onset autosomal recessive cerebellar ataxia (ORPHA:284289, frequent)
- SMG9 (SMG9 nonsense mediated mRNA decay factor): NEURODEVELOPMENTAL DISORDER WITH INTENTION TREMOR, PYRAMIDAL SIGNS, DYSPRAXIA, AND OCULAR ANOMALIES (OMIM:619995, 5/5)
- SLC52A3 (solute carrier family 52 member 3): Brown-Vialetto-van Laere syndrome 1 (OMIM:211530, 1/9)
- PSAP (prosaposin): Infantile Krabbe disease (ORPHA:206436, occasional)
- SYNE1 (spectrin repeat containing nuclear envelope protein 1): Autosomal recessive ataxia, Beauce type (ORPHA:88644, occasional)
- FGF13 (fibroblast growth factor 13): developmental and epileptic encephalopathy, 90 (OMIM:301058, 1/7)
- UCHL1 (ubiquitin C-terminal hydrolase L1): early-onset progressive neurodegeneration-blindness-ataxia-spasticity syndrome (OMIM:615491)
- ABCD1 (ATP binding cassette subfamily D member 1): X-linked cerebral adrenoleukodystrophy (ORPHA:139396, occasional)
- SLC1A4 (solute carrier family 1 member 4): spastic tetraplegia-thin corpus callosum-progressive postnatal microcephaly syndrome (OMIM:616657, 1/2)
- RTN2 (reticulon 2): hereditary spastic paraplegia 12 (OMIM:604805, 3/3)
- SLC16A2 (solute carrier family 16 member 2): Allan-Herndon-Dudley syndrome (ORPHA:59, occasional)
- PI4KA (phosphatidylinositol 4-kinase alpha): hereditary spastic paraplegia 84 (OMIM:619621, 2/2)
- STUB1 (STIP1 homology and U-box containing protein 1): autosomal recessive spinocerebellar ataxia 16 (OMIM:615768, occasional); Autosomal recessive cerebellar ataxia due to STUB1 deficiency (ORPHA:412057, occasional)
- CD40LG (CD40 ligand): hyper-IgM syndrome type 1 (OMIM:308230, 1/5)
- CCDC88C (coiled-coil and HOOK domain protein 88C): spinocerebellar ataxia type 40 (OMIM:616053, 1/2)
- SV2A (synaptic vesicle glycoprotein 2A): developmental and epileptic encephalopathy 113 (OMIM:620772, 1/2)
- SELENOI (selenoprotein I): Autosomal recessive complex spastic paraplegia due to Kennedy pathway dysfunction (ORPHA:506353, obligate); spastic paraplegia 81, autosomal recessive (OMIM:618768, 3/4)
- AHDC1 (AT-hook DNA binding motif containing 1): AHDC1-related intellectual disability - obstructive sleep apnea - mild dysmorphism syndrome (OMIM:615829, 2/2)
- NT5C2 (5'-nucleotidase, cytosolic II): hereditary spastic paraplegia 45 (OMIM:613162, 2/2)
- TUBA4A (tubulin alpha 4a): spastic ataxia 11, autosomal dominant (OMIM:621226, 15/20)
- GCSH (glycine cleavage system protein H): multiple mitochondrial dysfunctions syndrome 7 (OMIM:620423, 1/1)
- SPAST (spastin): Autosomal dominant spastic paraplegia type 4 (ORPHA:100985, frequent)
- SAMD9L (sterile alpha motif domain containing 9 like): ataxia-pancytopenia syndrome (OMIM:159550)
- PEX1 (peroxisomal biogenesis factor 1): peroxisome biogenesis disorder 1A (Zellweger) (OMIM:214100, 1/1)
- SLC39A14 (solute carrier family 39 member 14): hypermanganesemia with dystonia 2 (OMIM:617013, 3/9); Dystonia-parkinsonism-hypermanganesemia syndrome (ORPHA:521406, frequent)
- KIF1C (kinesin family member 1C): spastic ataxia 2 (OMIM:611302, 1/6)
- RAB18 (RAB18, member RAS oncogene family): Warburg micro syndrome 3 (OMIM:614222, 1/12)
- ATP6AP2 (ATPase H+ transporting accessory protein 2): X-linked parkinsonism-spasticity syndrome (ORPHA:363654, occasional)
- COQ4 (coenzyme Q4): Spastic Ataxia 10, Autosomal Recessive (OMIM:620666, 1/1)
- ATL1 (atlastin GTPase 1): Autosomal dominant spastic paraplegia type 3 (ORPHA:100984, frequent)
- NFU1 (NFU1 iron-sulfur cluster scaffold): hereditary spastic paraplegia 93 (OMIM:620938, 5/17)
- KLC2 (kinesin light chain 2): spastic paraplegia, optic atropy, and neuropathy (OMIM:609541, 8/22)
- VCP (valosin containing protein): frontotemporal dementia and/or amyotrophic lateral sclerosis 6 (OMIM:613954, 1/9)
- CYP7B1 (cytochrome P450 family 7 subfamily B member 1): Autosomal recessive spastic paraplegia type 5A (ORPHA:100986, frequent)

Phenotype: Ankle clonus
Clonus is an involuntary tendon reflex that causes repeated flexion and extension of the foot. Ankle clonus is tested by rapidly flexing the foot upward.
Identifier: HP:0011448
Synonyms: Abnormal rhythmic movements of ankle
Parent terms: is a Clonus; is a Abnormal ankle physiology
